Organism: Homo sapiens
Source: Enrichr library BioPlex 2017
Set type: proteins that physically interact with the named protein or belong to its complex
Resource: http://bioplex.hms.harvard.edu/

Genes (18):
PSMD1, ADRM1, PSMC2, PSMD12, UCHL5, PSMB3, PSMC5, PSMD2, PSMC4, CCDC92, CCDC74B, PSMD5, PSMD7, PSMB9, BAG1, PSMC3, PSMC6, PSMD10

Set: PSMC1
